HCC1011
Homo sapiens, Harmonizome dataset Klijn et al., Nat. Biotechnol., 2015 Cell Line Gene Expression Profiles

cell line derived from kidney (Klijn et al., Nat. Biotechnol., 2015)

Set type: cell line
Association: gene-cell line associations by differential expression of gene across cell lines
Measurement: gene expression by RNA-seq

High expression (904):
TPSG1, PEX26, MICAL3, BLOC1S2, LOC100507487, ADGRG1, UBA6, SLC41A2, ABCB8, STARD3NL, PGRMC1, COXFA4L2, FABP6, TUBA4A, BCL2L13, ZP3, ESS2, SERPINE1, SYNPO, B4GALT7, IKBIP, RAPGEF3, SLC48A1, DGCR2, C5orf15,
LFNG, TNFSF9, AVEN, TANGO2, TNFRSF12A, PLOD2, TMCC1, P4HA2, BID, BEND7, UFD1, BCL7B, AK4, CCDC92, MGLL, RNASET2, SH3BP2, NIT2, IL20RB, FLYWCH1, DGCR11, MGRN1, GARIN1A, APLN, RCN1,
ANKS3, MIR1229, NAGPA, C1QL1, PAPLN, SPAG4, LZTR1, MUC12, ITGAX, SLC2A9, PCNX2, YWHAG, YKT6, CLTCL1, ACTR3C, ANGPTL4, PIGQ, WASHC3, ASL, TGFA, KCTD11, ARRDC3, LRRC37A3, VEGFA, ATP6V1E1,
UBFD1, B4GALNT1, GLIPR1L1, MNMIP1, HSPB1, GALNS, SLC25A1, CA9, ZNF114, STX4, CDK18, CGNL1, RTN4R, POLH, DBNL, SYTL3, PGF, ERAP2, DGCR6L, SLC25A16, TERF1, SLC35F6, RNF32, APOL2, CES2,
PDLIM7, BNIP3, LPCAT1, ST3GAL3, PROCR, GGT1, EGLN3, ABI3BP, BCKDK, MRNIP, PCDHB14, RABEP2, OCIAD2, LIMK1, PARD3, LOC100130705, NXPE3, TP53TG1, PPP2R3A, STEAP3, TRPC1, GYS1, RHBDF2, TOLLIP, RRM2B,
HSPA12A, NAGPA-AS1, FASTK, IL32, MAP3K7CL, CHST3, NOL3, SLC16A4, GPX3, HSD3B7, PFKP, ACMSD, CREB5, LOC654342, TICAM2, BTBD19, CHIC1, DPCD, ATP6V0C, PLCB4, TCTN1, PGRMC2, APOL1, WDR13, MAP7D2,
RBKS, ANKLE2, MXRA7, GPR146, CCDC148, TMEM45A, PCYT1A, NXPH4, ZC3HC1, CDK2AP2, NUDCD3, SH3BGRL3, PDIA5, TSR3, CLIP2, SULT1A1, CARD10, P2RX6, ALDOA, CYP3A5, EHHADH, SLC15A4, ATP6V0E1, TBC1D19, MGC72080,
TSPAN9, SLX9, PGK1, IL17RA, TBL2, DCUN1D3, HMGN2P46, FBXO17, TBC1D9B, RSPH3, NDST1, TXNRD2, ORAI3, MIR671, USP27X-DT, TMED7-TICAM2, AP5Z1, GLIS2, ABLIM3, CCM2, SLC12A9, MED15, DOP1B, IPO13, BAX,
DCDC2B, OGFRL1, NPEPL1, ARRDC4, CMTM3, ABCA17P, DEPP1, WDR55, MVP, LINC03124, ARMC10, GALNT11, PRKAG2, CD151, NPRL3, PLIN2, CFAP206, CRISPLD2, TNS1, LOC100128979, STBD1, ATP9B, CORO1C, SEMA3C, PIGG,
SYCE1L, KCP, BET1, FBXL17, MLXIP, TMEM234, HKDC1, QPRT, PI4KAP1, NEDD4, TNIP1, ARPC1B, PHYKPL, ATE1OSP, JAK1, SLC16A3, FAM47E-STBD1, RAB11FIP5, UXS1, MED10, PLA2G15, STOML1, RUFY1, FBXL9P, FAM219A,
VEZT, LOC100652925, PELO, PFKL, SULT1A2, EEA1, IFITM10, P4HA1, CIB1, CAPZA2, CRCP, COMT, ZYX, DENR, LOC100507507, IL15, OGFOD2, TRNP1, TMEM248, PGAM1, LMCD1, TRIP6, RPS27L, ANK2, CAPS2,
GNB5, FAM162A, NICOL1, TTC1, SRI, NDUFB2-AS1, SBSPON, CHFR, PAM, ZNF771, PFKFB3, E2F7, CDC50A, EHHADH-AS1, ARL2BP, PLAGL1, TPI1, PERM1, CLIC2, UNKL, CAMKK1, MARCHF2, RASA1, DOCK4, MGAT4B,
DGCR6, NBDY, POFUT4, MAMDC4, MRPL40, CNDP2, TPM1, RTL8C, ERGIC1, ICOSLG, RHEB, RAB35, NFKBIZ, TRADD, TMEM263, OPTN, TGFBI, LPIN3, TMEM109, IGFBP3, STAT6, TARBP2, RABL3, LOC100506136, GNB2,
EPS8L2, TBXAS1, VCAN, BPNT2, TMED9, PMM2, TUBA1C, FKBP9, CFAP96, CLIP1, ANKIB1, PPFIA4, PRICKLE3, PON2, DYSF, NF2, STX2, MAN2A1, SEC61G, FSTL3, CA12, PITPNM1, FADS3, NDUFB2, LDHC,
LMAN2L, DNAAF8, CYREN, STYXL1, PANX2, TRIM6, WFDC21P, SSC4D, NEK1, MALSU1, SDHAP3, CKAP4, CCDC91, POU6F1, SLC26A1, MIR4761, TMEM217, C1S, JADE1, RASSF4, DSTNP2, KCTD10, ATG10, DNAJB2, USP5,
TRIM22, IKBKG, SLC26A10P, MRPL28, LOC728613, ELOVL7, RANBP1, TNIP2, CPNE7, LOC100289580, TRMT2A, NDRG1, MIR3652, ITGAV, CLVS1, FAM174C, PLBD2, AKR1B1, DNAH5, SGK2, SNX3, CEP290, KATNIP, RGS12, TMEM140,
BCLAF3, HERPUD2, PDZK1, DHDDS, PKD2, ZC3H7A, ARHGAP31, IQSEC2, CXXC5, RNPEPL1, TRIO, AANAT, SLC2A13, LDHA, PDGFC, STUB1, TCTN2, PRKAR1B, FAS, CFAP410, LRRC61, FANK1, ZNRF2P1, AGPAT4, GLS,
PGLS, ADPRS, WASHC4, WIPI2, ARL6IP4, DND1, PRR13, FAM114A1, FBXW4, NCEH1, CFLAR, RNF121, JMJD8, TSPAN17, LNPEP, LOC100507419, PHEX, SLC35E1, MAFK, HPCAL1, SLC29A4, RCC1L, RNF10, VKORC1L1, PIK3CB,
GLTP, GALNT7, IFT22, DNM2, CTSD, SKAP2, ZNF395, SH3BP5L, GOLM2, ANO6, PPP1R13L, CXorf38, SIL1, TM7SF3, GLUD1, ZNHIT1, RTL8B, HTATIP2, ANTKMT, SPOCK1, ITM2B, MET, PDGFA, LARP6, MOB3C,
SLC4A2, MMP24, BRI3, STXBP5-AS1, CEMP1, PRPS1, DPH6-DT, PFDN1, JPT2, GLIPR1, LOC100133286, GNA12, TEX22, CPPED1, THAP7, GLYR1, SMIM3, PEF1, PIEZO1, ABCA12, LSMEM1, RALA, DCTN2, GPN1, GNPTAB,
SLC15A3, SEC16B, MIR210HG, METTL26, SNX10, GNRHR, DNASE1L1, RAC1, PLEKHG4, BCYRN1, STK25, DPY19L1P1, RRAS, SP140L, GOLGA6L5P, CASK, CMTM1, CROT, NRAV, LINC01004, CHPF2, PXN-AS1, FER1L4, HIRA, LOC653739,
MOCS2, HMOX1, NINJ1, SDSL, LRRC8E, SFXN3, LOC100506746, SLC2A1, TBC1D25, TBC1D10B, UBE3B, SAMD9L, KCNJ5-AS1, SLC3A1, AMDHD2, MAP7D1, HGD, DDX41, LYRM1, HYAL1, SLC10A3, DRD4, B3GNT4, TMED7, TMBIM4,
CAPG, FHAD1, MDFIC, HM13, RNF185, TK2, ERCC8, MLYCD, LINC02901, GNS, RBM19, VPS41, SNX29, CAV2, ZNF205, SHARPIN, VOPP1, STXBP2, PLK2, MAN2B2, RPL13P5, SIK1, TMEM132A, NUDT9, ATOSB,
BLVRB, SEMA4B, PLPP1, CFAP221, LOC283788, GPX8, GALE, TFPI, TMEM191A, PML, WWTR1, ITGA5, CLCN7, FAM174A, ZBTB38, SLC66A1, ABTB2, MACROD2, CHCHD3, STAG3L3, TFE3, CD276, ELOVL1, CCDC183-AS1, DESI1,
FAM13B, SIRPA, ALKBH5, PCDHB10, TGOLN2, ASIC3, TCIRG1, CHLSN, ENO2, SYTL2, BTBD10, FNIP2, AOX1, MAPK8IP3, ARSK, PSMB2, ARL6, FAHD1, ABCC2, USP30-AS1, ULK1, PHLDB1, PSMC2, SMURF1, CD99L2,
SRD5A1, ACOX3, CP, CTSZ, PRR22, TCAF2, COL4A3, BABAM2-AS1, GAS2L3, PSMA2, KIAA0825, LRGUK, DNAJC22, AMIGO2, HOXA3, SLC5A4, PAX8, C1orf122, LOC100507460, FBXL2, TALDO1, CCPG1, ITGB5, POFUT2, B4GALT1,
TMEM120A, POLR2J4, MYL6, METTL2B, ANKRD37, POU5F1, MYLK-AS1, TCEAL9, ARSA, DNAAF4-CCPG1, PCDHB9, LACTB, SLC13A4, ABCA1, PGM1, CRKL, ARPC1A, GNPTG, STAG3L4, RDH5, ADAMTSL5, PLEKHN1, AP1M1, CBR1, BRD9,
EEF1AKMT3, EGLN1, SQOR, INSIG2, FKBP10, VKORC1, CMBL, BFAR, FGF2, NUDT6, SMS, EIF4H, LNPK, MAP1LC3B, YIPF5, IDS, GATAD1, FAABTP, UBE2B, PLXNA3, CRYZ, SEL1L3, BNIP3L, COXFA4L3, KIAA0930,
SCARB2, SMPDL3A, ATG12, ZNF746, MSRB1, WWP1, HPS3, VLDLR, LIPA, SLC2A1-DT, FNIP1, SLC35A2, WFDC3, BMP1, MKLN1-AS, ACTA2, PDE6G, PCDHB13, QTGAL, PBLD, UROD, SLC25A43, AGAP2-AS1, FDXR, KLF7,
BHLHE40, UNC5CL, STK16, OSTM1, DRAM1, LOC100130691, TMEM222, GRIN2C, SMTN, MXRA8, LMAN2, RIC8A, ARL4A, EFNA5, POTEJ, AIG1, PDIA3, DCBLD2, GPRIN1, IFT56, HSF4, MATN2, TRPV4, CHST11, FABP5,
TMEM184A, TMEM44, SNAP29, PGP, STX16-NPEPL1, DSE, GOLGA8A, POTEI, RBCK1, COLGALT1, SLC25A34, TSPAN13, BST2, PLP2, BLVRA, DENND5A, PSMD9, ANKRD13A, CCDC90B, LY75-CD302, C4orf33, GNPDA2, SP140, CDKN1A, ASCC3,
SUMF1, VAMP5, CNEP1R1, NCS1, TUBA1A, FAM229A, CACNA1H, DNAI4, MBD5, RAB21, DCPH1, ARFGAP1, LRP1, TEN1, AGPS, CAST, AHNAK2, LOC100507156, MINPP1, FLJ32255, RHOQ, GALNT10, TLL2, JOSD2, TSPAN31,
MYH16, CBLN3, MPP1, DNAJB13, STX12, CFLAR-AS1, DECR2, GBF1, BOLA2, MPG, LOC100652897, RASAL1, BSDC1, WDR41, NOMO2, LINC00997, RSU1, LOC100289097, SCART1, LMNTD2, TM2D1, KLHL36, SNX7, CRPPA, OCEL1,
RP9P, SLC6A8, IDUA, KIAA0319L, HUS1, TMEM243, ADAP2, PPP1R37, ZNF561-AS1, BICDL3P, PHLDA3, ERI3, ULBP2, ASPH, GOLGA8B, ADAMTS6, HPS6, DHX37, RHBDD2, CHMP6, BICD1, RAB2A, DNAJC30, LITAF, SRGAP1,
ZFAND2A, GSDME, CUL7, TAPBPL, TSSK3, LINC00174, CTSO, ALDH3B1, MOCOS, NMT2, HIPK2, NPLOC4, CD68, DYNLT4, CDK5, SQSTM1, LRRC75B, OSMR, PINK1, LHB, SLC61A1, ARLN, CEP112, ENO4, LOXL2,
PKD2L2, RPS6KA3, PRR7-AS1, PDIA4, BHLHE41, RABAC1, CIAO2B, FHL2, BBS12, DNAH10, PRR7, ELFN2, MIR4687, SANBR, SLC67A1-AS, LHPP, NHS, POLD4, SLC25A18, CELSR1, ARPC3, TLCD4, GALNT2, USP35, ZDHHC16,
FAM50A, ATP6V1F, STK17A, TIMMDC1

Low expression (679):
ZNF146, DENND6A, FANCE, SCAI, PATZ1, DCAF1, ZNF460, QRICH1, ARIH2, SNORD15B, LRFN4, RBM15B, SLC25A25, JMJD7, LOC284837, PRPF3, PYGO2, WDR82, PDHB, MARCKSL1, H2AC17, ZNF644, TSACC, KAT7, GNL3,
MIR4271, EIF1AD, CCDC51, ACSBG1, CDC25A, RBMXL1, PPP4R2, SF3B2, NEK4, RPPH1, FRAT2, UBA3, PDE12, ATRIP, NUP160, NOTCH4, PPP1R15B, IP6K1, SCYL3, EID2, CCDC43, H1-10, DCAF7, L2HGDH, MTMR4,
RBM6, ZNF589, ZNF284, GNL1, KCTD6, ZNF507, LRFN3, YY1AP1, TOGARAM2, MIR4639, RPP14, RIOK1, RAD54L2, VPS72, DPF2, CHTOP, STAB1, USP37, PSTPIP2, CHEK2, SPOUT1, SF3B1, SUZ12, BAG4, KAT6A,
SH3BP1, EHMT2, STOML2, LINC01140, RNF123, AURKAP1, MEX3A, NPRL2, RCOR2, PAFAH1B3, SLC25A15, LINC01521, RYBP, DNAAF2, USP19, GAPVD1, QARS, MADD, LOC729088, PHF2, LOC100507546, ZBTB6, METTL18, TSEN54, URB1-DT,
NR4A3, C3orf62, CYP1A1, JMJD7-PLA2G4B, ZC3H11A, PRR19, CEP76, DAXX, ZNF121, KLHL11, ZNF324B, UQCRHL, ALAS1, UQCRH, NUP188, ARIH2OS, SETDB1, DHRS11, TMF1, MBIP, APEH, NUFIP2, PHF7, SAMD10, TIRAP,
ZNF780A, TPRN, H2BC18, ACTR8, DNAH2, H2AC11, ZCWPW2, PIGC, SMG7, H2BC6, TBX21, E2F2, CELSR3, GMCL1, SPCS1, C6orf136, TMEM38A, UBQLN4, ZNF473, CEP78, SMCHD1, RPS10-NUDT3, MCL1, CCDC66, BKGD,
HARBI1, SLC15A2, ILF3-DT, LIN52, PHF12, ZBTB5, UQCRC1, DCP1A, LAMB2P1, ZNF830, CIPC, PLCB2, LTAP1, DHPS, GRIN1, MIA3, CDC6, ZNF584, ZNF317, ZNF776, TBCCD1, ANKRD65, KIF27, UTP18, PGD,
SHQ1, ZMYND19, USP21, ZBED4, CEP57, GATAD2B, CCDC71, RNU2-2, CRSP8P, MIR621, SOCS7, TAF11, ATAD2, DNAH12, ETV3, RUSC1-AS1, ISG20L2, POLDIP3, ZBTB34, RALGAPA1, POC1A, ILF2, DALRD3, MCM6, DDX20,
NT5DC2, FDPS, SET, PSMD6, WASH2P, ZFR2, ING1, FASTKD5, POLR1H, ZNF510, PBRM1, UBE2Q1, CPSF2, RPSA2, SLMAP, SNRK, RBM4, H4C5, NID2, ARNT, PARD6A, GPHRA, TPTE2P5, RBM5, TCF20,
ANKRD13D, MRPL50, AKAP1, GID8, TMEM238, COIL, CDC14A, RBM4B, GSDMA, BRD2, REL, LOC100507670, B3GALT4, ATP6V1G2-DDX39B, POMK, LIG3, SMIM13, HIPK1, UBA2, RMND5A, NISCH, DDX39B, RBM12, LOC100147773, TADA2A,
CKAP5, PUM2, MON1A, HNRNPC, SSRP1, DHX8, LILRB3, DFFB, POGZ, ZNF17, METTL13, ATXN7, SLC25A44, MIR423, RANBP9, TPR, RBM39, TASOR, CASP8AP2, RFC3, PRDX2, MIR548D1, FLRT1, ZBTB26, BAP1,
NCAPD3, DHRS13, HMGXB4, FBXO34, RN7SL1, RUMY1, CASC3, NUP50, ADNP, ZSCAN22, GTF2H4, SRP54-AS1, PYGM, PRRT3, MIR548AA1, GDAP2, VHL, ZNF207, IP6K2, MBTD1, MRPS26, ZNF132, ENDOG, MLX, RMRP,
RNASEH2C, GLMN, REEP2, POLE2, TNFAIP8L2-SCNM1, SCNM1, RCC2, STRBP, TAF15, ZNF383, TRAF3IP3, APPL1, TEX10, NPAT, TMEM97, LOC100288842, SEMA4A, ALOX12B, MCM3, DHX9, SUPT16H, LOC100653061, LSM14A, OMA1, RNU2-1,
SRP54, SELENOK, SYNGR1, SLC68A1, BRPF1, SEMA3F-AS1, SNRPD3, NR6A1, TBC1D8, TRAIP, GON4L, PAPOLA, SLC4A11, DDX52, TOP2B, ZNF658, H1-10-AS1, TAF1L, MYLIP, ZNF749, HCST, CEP350, SETD5, SNW1, OPA1,
DOT1L, CNBD2, KBTBD6, MED1, CNTRL, CEP295, MYB, ESCO1, EIF3L, ZCCHC3, DDX24, RND2, ZNF766, GRK2, DCST1, ADAR, CHAMP1, BLM, CHMP2B, RPAIN, FANCC, TMA7, ZNF341, EWSR1, BRD1,
ICAM5, RPGRIP1, PNN, GCGR, WDHD1, SH2D3C, MCM10, ZNF564, DEPDC5, TRIM27, NR4A1, PMF1, LOC100287042, MIR600HG, ATXN7L3, STMN1, ZNF852, ZNF8, SIX4, TIPIN, ZNF581, SCARNA2, TFPT, KANSL1, KAT5,
RBM15, C2CD2L, DOLK, ATAD5, RHOA, ZNF184, PRDM10, SH2D2A, NODAL, THAP11, FLVCR1-DT, GPR179, PRIM1, IMPDH2, IL17RB, MTHFD1, BRD3, NUF2, ZNF211, SRSF1, SLC26A6, GLT8D2, TMEM115, TOP1, TET3,
PARP2, SLC6A9, PTOV1-AS1, FANCD2OS, HNRNPK, PSPC1, LSM14B, CSTF1, PITPNA-AS1, UBP1, MIR555, ANP32E, TRIM33, EAF1, WRNIP1, UQCC5, KLHDC3, NAA16, PMF1-BGLAP, ARID4A, ASB14, EXOC6, HMGA1, KYAT3, SDHAF1,
MSH2, BAG6, ANP32B, LOC100287329, ZNF426, VRK1, IGFLR1, TAF4, DNMT1, PRR14L, KRI1, SMC2, SLC25A35, MAPKBP1, GFOD1, RBM25, EIF4A2, MYOM1, RAC3, GSTO2, TGIF2, TMX2, SNORD4B, ZBTB37, DPM3,
SMU1, POLB, SASS6, FBXW2, RMI1, H1-0, CDK5RAP2, HMGA1P8, XPO1, PAPOLG, RNF214, RSAD1, P2RX5, LOC100507599, PRP4K, RO60, EED, CCDC106, LDLR, WDR18, RBM26, ADPRM, PPP3R1, PCOLCE-AS1, WDR89,
PDGFB, TEX264, BUD13, DVL2, PIGW, JARID2, TLCD1, PRUNE1, ZNF616, PTPMT1, HNRNPA2B1, PPP2R1B, LRIG2, B4GALT3, FOXRED2, HSD17B1, SHPRH, RENBP, SMARCD2, CNOT10, PIM3, DHX16, SNRNP48, RPRD1B, RPA1,
INTS7, UBE2T, IPO5, ZNF821, ACE, NDUFS2, RBM14-RBM4, TRNT1, CHD1L, ZNF281, ANKS1A, HNRNPU, FBXO28, TIGD1, NXF1, SDE2, LCT, RBM5-AS1, TXNDC16, ZBTB12, XRCC6, DHFR2, GPHN, IARS2, NOP56,
ZSWIM9, ZNF567, ABHD14A, SLC71A1, RYR1, ZFP14, ZNF850, RUNDC1, MATR3, ZNF34, GTF3C5, CLASP2, KCTD3, ZNF687, ZNF551, NCBP1, RPS10, NFE2, KBTBD4, RABGAP1, ERAL1, H2AC20, LOC100507547, TEFM, PEX11G,
STRIP1, SORT1, MIR9-3HG, RAB3A, H2AC15, LOXL3, DTX3, RRP9, HASPIN, FBXW4P1, SRPK1, EHMT1, MEI1, GLT8D1, HDAC5, SIKE1, PYCARD-AS1, METTL25B, STAT5B, ZNF552, WDR76, A1BG-AS1, RUMY2, KIF15, C3orf18,
BCORL1, DMAC2L, TYW1B, NAAA, PFDN6, TNRC6C, TNKS2-DT, FANCD2, ZNF490, LINC00987, ERVK3-1, STXBP5L, H3C10, NDC1, S1PR5, EXO1, CSDE1, USP20, CCDC117, PDS5B, ZNF235, E2F8, DCAF12, PELI2, POU2F1,
CENPV, TADA1, ZNF143, POGK, RHOV, LOC100093631, SNX27, DARS2, LSM2, DEF6, EIF4A3, NTHL1, WDR6, PPT2, CORO1A, RNF138, GLRX5, SYT2, PTBP3, DDX17, NAA35, SYNE3, SLC35G1, CHEK1, ZNF527,
RIN3, PRPF8, NDUFS3, DDI2, MTF2, CCNE2, RFT1, STIMATE, NFATC4, GDPD1, SAC3D1, NUDT3, THYN1, USP4, PPT2-EGFL8, F12, BSN, CHD8, STOX1, NFXL1, ZNF543, RALGPS1, FOXK2, PUS3, TRIM26,
ABCF1, ZNF615, ANKRD19P, PTCD3
